Gene set: Fibromatosis, Gingival
Species: Homo sapiens
Database: Harmonizome dataset DisGeNET Gene-Disease Associations
Link: https://www.disgenet.org/browser/0/1/0/C0016049
Set type: disease
Association: gene-disease associations curated from genetic association studies
Measurement: genetic association by data aggregation from genome-wide association and other genetic association studies

Genes (20):
ABCA5, ANTXR2, ATP6V1B2, DHCR24, ELMO2, FAM20A, FAM20C, GH1, GHRH, IFNG, KCNH1, KCNQ1, MAP2K6, NOTCH3, PDGFRB, REST, SERPINH1, SOS1, TSC1, TSC2
